Organism: Homo sapiens
Source: Enrichr library lncHUB lncRNA Co-Expression
Set type: genes whose expression correlates most with the named gene across public RNA-seq samples
Resource: https://amp.pharm.mssm.edu/lnchub/

Genes (100):
- AANAT (aralkylamine N-acetyltransferase)
- ABCA4 (ATP binding cassette subfamily A member 4)
- ADAM28 (ADAM metallopeptidase domain 28)
- AMELY (amelogenin Y-linked)
- AMPD2 (adenosine monophosphate deaminase 2)
- ARR3 (arrestin 3)
- ASB6 (ankyrin repeat and SOCS box containing 6)
- BUB1B (BUB1 mitotic checkpoint serine/threonine kinase B)
- BUB1B-PAK6 (BUB1B-PAK6 readthrough)
- C14orf180 (chromosome 14 open reading frame 180)
- C1QTNF5 (C1q and TNF related 5)
- CCDC106 (coiled-coil domain containing 106)
- CCNO (cyclin O)
- CDCA3 (cell division cycle associated 3)
- CDO1 (cysteine dioxygenase type 1)
- CHAT (choline O-acetyltransferase)
- CHD5 (chromodomain helicase DNA binding protein 5)
- DMAP1 (DNA methyltransferase 1 associated protein 1)
- DMRTA2 (DMRT like family A2)
- EMC9 (ER membrane protein complex subunit 9)
- ENO2 (enolase 2)
- EPHA8 (EPH receptor A8)
- FATE1 (fetal and adult testis expressed 1)
- FGF2 (fibroblast growth factor 2)
- FHIT (fragile histidine triad diadenosine triphosphatase)
- FOXD4 (forkhead box D4)
- FOXD4L3 (forkhead box D4 like 3)
- FOXD4L6 (forkhead box D4 like 6)
- FRMPD3 (FERM and PDZ domain containing 3)
- GABRA3 (gamma-aminobutyric acid type A receptor subunit alpha3)
- GALNT10 (polypeptide N-acetylgalactosaminyltransferase 10)
- GNAT2 (G protein subunit alpha transducin 2)
- GNAZ (G protein subunit alpha z)
- GNB3 (G protein subunit beta 3)
- GPR3 (G protein-coupled receptor 3)
- GPR61 (G protein-coupled receptor 61)
- GRP (gastrin releasing peptide)
- HS6ST3 (heparan sulfate 6-O-sulfotransferase 3)
- HTR2C (5-hydroxytryptamine receptor 2C)
- IFI27L1 (interferon alpha inducible protein 27 like 1)
- IGSF21 (immunoglobin superfamily member 21)
- IQSEC3 (IQ motif and Sec7 domain ArfGEF 3)
- KCNA5 (potassium voltage-gated channel subfamily A member 5)
- KCNH5 (potassium voltage-gated channel subfamily H member 5)
- KCNJ13 (potassium inwardly rectifying channel subfamily J member 13)
- KCNN1 (potassium calcium-activated channel subfamily N member 1)
- KCTD8 (potassium channel tetramerization domain containing 8)
- LGI1 (leucine rich glioma inactivated 1)
- LMX1A (LIM homeobox transcription factor 1 alpha)
- MC2R (melanocortin 2 receptor)
- MFRP (membrane frizzled-related protein)
- MMP26 (matrix metallopeptidase 26)
- MVD (mevalonate diphosphate decarboxylase)
- NRN1L (neuritin 1 like)
- NSFL1C (NSFL1 cofactor)
- NWD1 (NACHT and WD repeat domain containing 1)
- OCRL (OCRL inositol polyphosphate-5-phosphatase)
- OSBP2 (oxysterol binding protein 2)
- OTX2 (orthodenticle homeobox 2)
- PAK5 (p21 (RAC1) activated kinase 5)
- PCSK4 (proprotein convertase subtilisin/kexin type 4)
- PDE6A (phosphodiesterase 6A)
- PDE6H (phosphodiesterase 6H)
- PLD5 (phospholipase D family member 5)
- PRND (prion like protein doppel)
- PRR22 (proline rich 22)
- PRSS53 (serine protease 53)
- PTOV1 (PTOV1 extended AT-hook containing adaptor protein)
- RAB11FIP2 (RAB11 family interacting protein 2)
- RASL11B (RAS like family 11 member B)
- RAX (retina and anterior neural fold homeobox)
- RBBP8 (RB binding protein 8, endonuclease)
- RD3 (RD3 regulator of GUCY2D)
- RD3L (RD3 like)
- RGS7BP (regulator of G protein signaling 7 binding protein)
- RIMS4 (regulating synaptic membrane exocytosis 4)
- RPE65 (retinoid isomerohydrolase RPE65)
- SEMA6C (semaphorin 6C)
- SFRP5 (secreted frizzled related protein 5)
- SHISA8 (shisa family member 8)
- SIGLEC11 (sialic acid binding Ig like lectin 11)
- SLC13A4 (solute carrier family 13 member 4)
- SLC16A8 (solute carrier family 16 member 8)
- SLC18A3 (solute carrier family 18 member A3)
- SLC1A7 (solute carrier family 1 member 7)
- SLC24A4 (solute carrier family 24 member 4)
- SMIM36 (small integral membrane protein 36)
- SPRN (shadow of prion protein)
- STIM2 (stromal interaction molecule 2)
- TACR3 (tachykinin receptor 3)
- TAFA1 (TAFA chemokine like family member 1)
- TMEM132A (transmembrane protein 132A)
- TMEM72 (transmembrane protein 72)
- TPD52L1 (TPD52 like 1)
- TRPM3 (transient receptor potential cation channel subfamily M member 3)
- TTR (transthyretin)
- UNC119 (unc-119 lipid binding chaperone)
- VAT1L (vesicle amine transport 1 like)
- WNT10B (Wnt family member 10B)
- ZIC4 (Zic family zinc finger 4)

Gene list: LINC01498
